nephrocalcinosis
Homo sapiens, Harmonizome dataset DISEASES Text-mining Gene-Disease Association Evidence Scores

Set type: disease
Association: gene-disease associations from automated text-mining of biomedical literature
Measurement: association by text-mining

Genes (100):
CLDN16, CLCN5, AGXT, CLDN19, GRHPR, PTH, ATP6V1B1, KCNJ1, CLCNKB, SLC34A3, SLC12A1, FAM20A, MGAM, OCRL, CASR, SLC12A3, ATP6V0A4, SLC26A1, TRPM6, FXYD2, CLDN10, CYP24A1, ALPL, SLC4A1, ALPG,
ALPP, PHEX, FGF23, EMP1, SLC34A1, LRP2, SLC26A3, ATP13A4, REN, CLCN4, TRPV5, EGF, KCNJ12, CSN1S1, OSGEP, SLC13A1, CNNM2, GPI, ANXA7, SPP1, CALCA, BSND, SRA1, HSD11B2, CLCN3,
SPTA1, SLC25A20, UMOD, DNAH8, CUBN, CA2, B2M, CLCNKA, CLDN14, ALB, ANXA2, FAH, ATP11A, NUCLEOLIN, KL, CLDN8, AGAP2, ENPP1, APRT, BIN3, HPRT1, CLDN18, ADD3, FAM20C, SIX6,
RRM2B, SLC26A6, S100G, INSC, SLC22A12, NPSR1, TALDO1, BGLAP, ACE, VDR, CYP27B1, SIX2, GADD45G, NBL1, ATP12A, ATP4A, AQP2, MEPE, GDNF, SI, PDLIM1, PPP3CA, ENAM, TRPV6, ALPI
